Leukemia_Falt05_50genes_DownRegulatedVH3
Homo sapiens, GeneSigDB

Table S1a. Genes down-regulated in VH3-21+ B-CLL

Tissue: Leukemia
Study organism: Human
Platform: affy_HG-U95Av2
Source paper: PMID 15817677, TableS1a1

Genes (49):
- POP4 (POP4 ribonuclease P/MRP subunit)
- MICB (MHC class I polypeptide-related sequence B)
- ASAH1 (N-acylsphingosine amidohydrolase 1)
- RNF13 (ring finger protein 13)
- COX7A2 (cytochrome c oxidase subunit 7A2)
- PSMD10 (proteasome 26S subunit, non-ATPase 10)
- PSMD8 (proteasome 26S subunit, non-ATPase 8)
- WASHC2C (WASH complex subunit 2C)
- NPC2 (NPC intracellular cholesterol transporter 2)
- CTDSP2 (CTD small phosphatase 2)
- SAP18 (Sin3A associated protein 18)
- HEBP2 (heme binding protein 2)
- CALCOCO2 (calcium binding and coiled-coil domain 2)
- PUM1 (pumilio RNA binding family member 1)
- DDX19A (DEAD-box helicase 19A)
- NDUFC1 (NADH:ubiquinone oxidoreductase subunit C1)
- CTNNA1 (catenin alpha 1)
- YWHAB (tyrosine 3-monooxygenase/tryptophan 5-monooxygenase activation protein beta)
- MKRN1 (makorin ring finger protein 1)
- HMGN4 (high mobility group nucleosomal binding domain 4)
- PBX3 (PBX homeobox 3)
- SMAD2 (SMAD family member 2)
- DDX1 (DEAD-box helicase 1)
- SCRN1 (secernin 1)
- CCNG2 (cyclin G2)
- PLCL2 (phospholipase C like 2)
- LMO4 (LIM domain only 4)
- TAB2 (TGF-beta activated kinase 1 (MAP3K7) binding protein 2)
- SMC5 (structural maintenance of chromosomes 5)
- CBX7 (chromobox 7)
- RABGAP1L (RAB GTPase activating protein 1 like)
- CDKN1B (cyclin dependent kinase inhibitor 1B)
- MOAP1 (modulator of apoptosis 1)
- ING1 (inhibitor of growth family member 1)
- IFI6 (interferon alpha inducible protein 6)
- RAB31 (RAB31, member RAS oncogene family)
- FCGR2B (Fc gamma receptor IIb)
- SERP1 (stress associated endoplasmic reticulum protein 1)
- PLP2 (proteolipid protein 2)
- MXI1 (MAX interactor 1, dimerization protein)
- SNW1 (SNW domain containing 1)
- ACBD3 (acyl-CoA binding domain containing 3)
- TSPO (translocator protein)
- TBL1X (transducin beta like 1 X-linked)
- TBCC (tubulin folding cofactor C)
- ADARB1 (adenosine deaminase RNA specific B1)
- ASMTL (acetylserotonin O-methyltransferase like)
- N4BP2L1 (NEDD4 binding protein 2 like 1)
- SPEN (spen family transcriptional repressor)
